GO term: protein localization to cilium
Species: Xenopus laevis
Database: Gene Ontology annotations
Description: A process in which a protein is transported to, or maintained in, a location within a cilium.
Identifier: GO:0061512
Parent terms: is a protein localization to organelle
Child terms with annotated genes: protein localization to motile cilium (1)
Aspect: biological process
Evidence codes: ISS sequence or structural similarity

Genes annotated directly (1):
- dnaaf11.L (dynein axonemal assembly factor 11 L homeolog): acts upstream of or within, ISS
